Organism: Homo sapiens
Source: Harmonizome dataset GO Biological Process Annotations 2023
Set type: biological process
Association: gene-biological process associations from curated gene annotations
Measurement: association by literature curation

Genes (25):
- ID2 (inhibitor of DNA binding 2)
- CDK9 (cyclin dependent kinase 9)
- OR10J5 (olfactory receptor family 10 subfamily J member 5)
- ZBED6 (zinc finger BED-type containing 6)
- LAMA2 (laminin subunit alpha 2)
- MEGF10 (multiple EGF like domains 10)
- TCF23 (transcription factor 23)
- LAMA1 (laminin subunit alpha 1)
- MYOD1 (myogenic differentiation 1)
- PTBP1 (polypyrimidine tract binding protein 1)
- MYOCD (myocardin)
- IGF2 (insulin like growth factor 2)
- MAPK12 (mitogen-activated protein kinase 12)
- MAPK14 (mitogen-activated protein kinase 14)
- NID1 (nidogen 1)
- FGFR2 (fibroblast growth factor receptor 2)
- SRF (serum response factor)
- MAPK11 (mitogen-activated protein kinase 11)
- LAMC1 (laminin subunit gamma 1)
- HDAC9 (histone deacetylase 9)
- LAMB1 (laminin subunit beta 1)
- RBM4 (RNA binding motif protein 4)
- CAMK1 (calcium/calmodulin dependent protein kinase I)
- SUPT6H (SPT6 homolog, histone chaperone and transcription elongation factor)
- LAMB2 (laminin subunit beta 2)

Gene list: regulation of muscle cell differentiation
Any process that modulates the frequency, rate or extent of muscle cell differentiation. (Gene Ontology, GO_0051147)
Link: http://amigo.geneontology.org/amigo/term/GO_0051147
